REST 21632747 ChIP-Seq MESCs Mouse
Mus musculus, Enrichr library ChEA 2022

Study: PMID:21632747
Set type: target genes near binding peaks of a transcription factor in ChIP experiments
Resource: https://maayanlab.cloud/chea3/

Genes (1765):
Aaas, Aars2, Aasdhppt, Abat, Abca13, Abcb4, Abcb7, Abcc10, Abcc12, Abcc4, Abcd2, Abhd4, Abhd5, Ablim3, Acap3, Acbd6, Accsl, Acot11, Acsf3, Acsl6, Acta1, Actl6b, Actrt2, Acvr2a, Acvr2b,
Adam29, Adam32, Adamts16, Adamts4, Adamtsl1, Adarb2, Adcy2, Adcy3, Adcyap1, Adcyap1r1, Adm, Adra1a, Adra2a, Adra2c, Adrb3, Aff1, Aff3, Agap3, Agbl1, Agpat5, Agtpbp1, Ahdc1, Ahi1, Aipl1, Ajap1,
Alb, Alg14, Alk, Alkbh4, Amn, Amn1, Ampd3, Amph, Amy2b, Angpt4, Angptl3, Angptl6, Angptl7, Ank1, Ankar, Ankhd1, Ankk1, Ankle2, Ankrd33b, Ankrd34c, Ankrd42, Anks1b, Anks6, Anxa4, Dao,
Ap2m1, Ap3b2, Apaf1, Api5, Aplp1, Apob, Aprt, Aqp11, Arap2, Arap3, Arfgap2, Arhgap11a, Arhgap22, Arhgap25, Arhgap42, Arhgap5, Arhgef10l, Arhgef11, Arhgef12, Arhgef16, Arhgef38, Arid1a, Arid1b, Ark2c, Arl4c,
Arl5b, Arl6ip6, Armc2, Arpc1a, Arrdc4, Asb10, Asgr1, Asns, Aspg, Asrgl1, Aste1, Astn1, Asxl1, Asxl3, Atf3, Atg9a, Atl1, Atp2b2, Atp6v0a1, Atp6v1b2, Atp6v1e2, Atp6v1h, Atp7b, Atxn7l1, B3galt1,
B3gat1, B3gnt2, B3gnt6, B4galt6, Bace2, Banf2, Barhl1, Barhl2, Barx2, Basp1, Bbx, Bcan, Bcap29, Bcat1, Bckdhb, Bcl11b, Bcl3, Bcor, Bdnf, Begain, Bend3, Best2, Bet1, Bex2, Bhlha9,
Bhlhe23, Bid, Bik, Blnk, Bmpr1b, Brd1, Brd4, Brsk2, Bst1, Bsx, Btbd19, Btbd9, Btnl2, Bub3, C1d, C1qa, C1ql2, C2cd3, Cabp7, Cacna1a, Hpca, Cacna1d, Cacna1e, Cacna1h, Cacna1i, Cacna2d2,
Cacna2d4, Cacnb4, Cacng1, Cacng2, Cacng3, Cacng5, Cadm2, Cadm3, Cadps, Calb1, Calcb, Calm1, Calm2, Caln1, Camk2a, Camk2b, Camk2n2, Camta1, Cartpt, Casc3, Casd1, Cbln1, Cbln2, Cbln3, Cbln4,
Ccdc13, Ccdc158, Ccdc33, Ccdc50, Ccdc60, Ccl17, Ccl2, Ccna1, Ccnb2, Ccnc, Ccnf, Ccnl1, Cd2, Cd28, Cd300a, Cd300e, Cd300lf, Cd82, Cd86, Cdc42ep5, Cdc42se2, Cdh13, Cdh2, Cdh22, Cdh26,
Cdh4, Cdh5, Cdh6, Cdh8, Cdk5, Cdk5r1, Cdk5r2, Cdk8, Cdkn1c, Cdkn2b, Cdr2l, Cela2a, Celf2, Celf3, Celf4, Celf6, Celsr3, Cep164, Cep170, Cep68, Cep70, Ces5a, Cfp, Chchd3, Chd5,
Chd6, Chga, Chgb, Chic1, Chka, Chl1, Chmp6, Chrd, Chrm2, Chrm3, Chrm4, Chrna1, Chrna7, Chrnb4, Chst1, Chst8, Cidea, Ciita, Cimap1c, Cisd1, Clip3, Clk2, Clstn1, Clstn2, Clvs1,
Cmklr1, Cnga3, Cnnm1, Cnnm4, Cnot4, Cnrip1, Cntn5, Cntnap2, Cntnap4, Col11a2, Col16a1, Col17a1, Col18a1, Col22a1, Col4a2, Col6a5, Col6a6, Col8a1, Col9a2, Cops2, Cops4, Cops6, Copz2, Coq5, Coro1c,
Cox10, Cpeb3, Cplx2, Cpne4, Cpne9, Cpped1, Cpt1b, Cpxm1, Cpxm2, Cpz, Cradd, Creld2, Crh, Crhr1, Crhr2, Crip2, Crmp1, Crtac1, Cry1, Cry2, Cryba2, Csf3r, Csmd3, Csrp1, Cstl1,
Ctbp1, Ctbp2, Ctdspl, Ctif, Ctnnb1, Ctnnbl1, Ctnnd2, Ctxn2, Cux2, Cuzd1, Cxadr, Cxcl11, Cxxc5, Cyb5r4, Cyb5rl, Cyc1, Cyld, Cpn1, Cyp1a2, Cyp1b1, Cyp26b1, Cyp2s1, Cyp46a1, Cyyr1, Dab1,
Dact3, Dag1, Dapk1, Dbh, Dbndd2, Dbr1, Dbx2, Dchs1, Dctn2, Dctn3, Dcun1d4, Dcx, Ddx18, Ddx20, Ddx4, Def6, Dennd2a, Dgkg, Dgkz, Dhdds, Dhrs3, Dhrs7, Hrh2, Dhx35, Diras2,
Disp2, Dlc1, Dlg2, Dlgap1, Dlgap2, Dlgap3, Dlgap4, Dlk1, Dmrta2, Dmrtb1, Dnajb5, Dnajc18, Dnajc6, Dnm1, Dnmt3a, Dok5, Dot1l, Dpf2, Dpp10, Dpp6, Dppa3, Dpyd, Dpysl4, Dpysl5, Dr1,
Drd2, Drd3, Dscam, Dtl, Dtwd2, Dynll2, Dyrk1a, Dyrk3, Dysf, Dytn, E2f2, E2f7, Ebf1, Ece1, Ecel1, Edil3, Edn1, Edn2, Eea1, Eef1a2, Efcab6, Efcab7, Efna2, Efna5, Efnb3,
Efr3a, Egln3, Egr4, Ehd4, Ehmt1, Eid2, Eid3, Eif2ak3, Eif3m, Elavl2, Elavl4, Elfn2, Elmo1, Emcn, Enc1, Enho, Enox1, Enpp7, Epc2, Epha10, Epha4, Epha5, Epha8, Ephb1, Epm2a,
Eps8l1, Erc2, Ercc4, Ercc6, Erg, Esf1, Esrrb, Etnk1, Ets1, Evc, Exoc2, Exoc4, Exoc6b, Extl1, Extl3, Eya2, F12, Fabp6, Fads1, Fam114a2, Fam151a, Fam161a, Fam170a, Fam184b, Fam20b,
Fam78b, Fbll1, Fbln2, Fbrsl1, Fbxl15, Fbxl16, Fbxl17, Fbxl18, Fbxl7, Fbxo41, Fbxw11, Ferd3l, Fes, Fgd2, Fgf14, Fgfr4, Fgg, Fhod3, Ficd, Fig4, Fis1, Fitm2, Flrt1, Fmn2, Fmo4,
Fnbp1l, Fndc1, Fndc3a, Fosb, Foxa2, Foxb1, Foxe1, Foxg1, Foxi2, Foxk1, Foxl1, Foxn4, Foxo6, Foxp1, Fpgt, Frmd4a, Frmd4b, Fstl4, Fstl5, Fut8, Fxyd6, Fzd4, G3bp1, Gabarapl2, Gabra2,
Gabrb3, Gabrd, Gabrg2, Gad1, Gad2, Gak, Galc, Galnt10, Galnt13, Galnt14, Galnt9, Galr1, Gan, Gapt, Garnl3, Gas2l2, Gas2l3, Gata2, Gbx1, Gcc1, Gchfr, Gclc, Gdap1, Gdap1l1, Gfi1b,
Ghitm, Ghsr, Git1, Gja1, Gja10, Gjb5, Gk2, Gldn, Gli2, Gli3, Glra1, Glra2, Glra3, Glrb, Glt1d1, Gna11, Gna13, Gna15, Gnao1, Gng4, Gns, Golga7b, Golgb1, Gp2, Gp5,
Gpatch1, Gpatch3, Gphn, Gpihbp1, Gpld1, Gpr107, Gpr12, Gpr139, Gpr149, Gpr158, Gpr26, Gpr3, Gpr6, Gprc5b, Gps2, Gramd1a, Grb10, Gria1, Grid1, Grid2, Grid2ip, Grik2, Grik3, Grik4, Grik5,
Grin2a, Grin2c, Grip1, Grip2, Gripap1, Grm3, Grm4, Grm5, Grpel1, Gse1, Gsg1l, Gstt4, Gsx1, Gtf2e1, Gtf3a, Gtf3c4, Gtpbp3, Gtpbp8, Gtsf1l, Gucy2d, Gxylt1, H6pd, Hace1, Haghl, Hapln2,
Hcn1, Hcn2, Hcn4, Hcrt, Hdac4, Heatr1, Herc1, Hes1, Hes2, Hes3, Hhat, Hipk3, Hivep3, Hk2, Hkdc1, Hlx, Hmgb4, Hnf1a, Hnf4a, Hnf4g, Hnrnpa3, Hnrnpd, Homer2, Hopx, Hoxc4,
Hpd, Hrh3, Hs3st2, Hsbp1, Hspa4, Hspa9, Htr1a, Htr1f, Htr3a, Htr5a, Htr6, Htr7, Dap, Id4, Ide, Ifnar2, Ift27, Igdcc4, Igf2bp1, Igfals, Igfbpl1, Igsf10, Igsf11, Igsf21, Igsf9b,
Ihh, Il10rb, Il12rb1, Il17ra, Il17rd, Il20ra, Il27ra, Il34, Il4, Ina, Inhbb, Insm1, Ipcef1, Ipmk, Ipo13, Ipo5, Iqcf3, Iqschfp, Iqsec1, Iqsec3, Irak2, Irf2bp2, Irx2, Isx, Itsn2,
Jag2, Jak3, Jakmip1, Jph3, Jph4, Jrk, Kank4, Katna1, Kazald1, Kcna3, Kcna4, Kcnab2, Kcnc1, Kcnc2, Kcnc3, Kcnd2, Kcnd3, Kcng1, Kcng4, Kcnh3, Kcnh6, Kcnh7, Kcnh8, Kcnip1, Kcnj15,
Kcnj3, Kcnj4, Kcnj5, Kcnj6, Kcnk12, Kcnk2, Kcnk5, Kcnk9, Kcnma1, Kcnmb2, Kcnn2, Kcns2, Kcnt1, Kctd5, Kdm4a, Kdm4c, Khdrbs3, Kif26a, Kif26b, Kif5c, Kifc3, Klc1, Klf13, Klf3, Klf5,
Klf6, Klf7, Klhdc7a, Klhdc8a, Klhl26, Klhl29, Klhl3, Klhl32, Klhl7, Klk15, Kncn, Kpnb1, Krabd3, Kras, Krcc1, Kremen2, Krt10, Krt14, Krt76, Krt86, Ktn1, Ky, Kynu, L1cam, L3mbtl4,
Lars2, Lce1b, Lclat1, Ldb1, Ldb2, Lemd1, Lemd2, Letm2, Letmd1, Lgals2, Lgals3, Lgals9, Lgr5, Lgr6, Lhfpl3, Lhfpl4, Lhfpl5, Lhx2, Lhx4, Lhx5, Lig4, Lin28a, Lingo1, Lingo2, Lipi,
Lman1l, Lmo1, Lmo4, Lonp2, Loxhd1, Loxl4, Lpar3, Lpin1, Lrch2, Lrfn2, Lrfn3, Lrfn5, Lrit2, Lrp1, Lrp11, Lrp3, Lrrc15, Lrrc23, Lrrc27, Lrrc38, Lrrc4, Lrrc4b, Lrrc4c, Lrrc61, Lrrc9,
Lrriq3, Lrrn1, Lrrn2, Lrrn3, Lrrtm3, Lrtm2, Lsm5, Ly6h, Lypd1, Lypd5, Lypd6b, Lzts2, Mad1l1, Mafg, Magea4, Magi2, Mamdc2, Man2b2, Maneal, Manf, Map1lc3b, Map2k1, Map2k5, Map3k7, Map3k9,
Mapk8ip1, Mapk8ip2, Mapkap1, Mapkapk5, Mapre3, Marcks, Marco, Mat2b, Matn1, Mc3r, Mchr1, Mcmbp, Mcph1, Mctp2, Mdga1, Med10, Med11, Med13l, Med27, Megf11, Mei1, Meis3, Melk, Mettl13, Mettl21a,
Mettl22, Mex3b, Mfap3, Mfng, Mgat3, Mgat5b, Mios, Mki67, Mkln1, Mknk1, Mkrn1, Mllt1, Mmp16, Mmp24, Mms22l, Mn1, Mobp, Mon1b, Morc3, Mov10, Mpg, Mpped1, Mpped2, Mrap2, Mras,
Mrgpre, Mrgprg, Mrm1, Mrpl3, Mrps33, Mrps5, Msi2, Msl1, Msmb, Msra, Mtbp, Mtmr3, Mtmr9, Mtus1, Mtus2, Mycn, Myd88, Myh14, Myh3, Myl2, Mylk2, Myo16, Myo18b, Myo1a, Myo1d,
Myo3b, Myo5b, Myod1, Myt1, Myt1l, N4bp1, N4bp3, Naa35, Nacad, Nadk, Nagpa, Nanog, Nav2, Nav3, Nbas, Ncald, Ncam2, Nckap5, Ncln, Ncs1, Ndufa5, Ndufa8, Ndufb3, Nedd4l, Nefh,
Nefl, Nefm, Nek11, Nek4, Nell1, Nell2, Neo1, Neto1, Neurod1, Neurod2, Neurod4, Neurog3, Nf2, Nfasc, Nfkb1, Nfkb2, Ngdn, Nkain4, Nkx2-5, Nkx3-2, Nlrc5, Nlrp6, Nme1, Nme7, Nmnat2,
Nmnat3, Nmral1, Nms, Nmur2, Arc, Nos1, Nos3, Nova1, Nova2, Npas3, Npas4, Npdc1, Npepps, Nphp3, Npm1, Nppa, Nppb, Nptx1, Nptx2, Nptxr, Nr1h3, Nr2e1, Nr2f1, Nr2f2, Nr4a1,
Nrcam, Nrg1, Nrg2, Nrg3, Nrsn1, Nrxn1, Nrxn2, Nrxn3, Nsf, Nsun2, Nsun7, Ntm, Ntrk2, Ntrk3, Ntsr2, Nup210, Nvl, Nwd1, Nxph1, Nxph2, Nxph3, Oaf, Obscn, Ogdh, Ogdhl,
Olfm1, Olfm3, Olfm4, Olfml2a, Olfml3, Olig3, Oma1, Omg, Onecut1, Onecut2, Opa3, Opcml, Id3, Orc5, Os9, Osbp2, Osbpl3, Osbpl7, Otoa, Otol1, Otop2, Otop3, Otor, Otp, Otud7a,
P4htm, Pabpc1, Pacsin1, Padi4, Pah, Papln, Papola, Parm1, Parp14, Pax2, Pax4, Pax5, Pax8, Paxip1, Pbx3, Pcbd1, Pcdh1, Pcdh15, Pcdh17, Pcdh8, Pcdh9, Pcdha2, Pcdhac1, Pcdhb1, Pclo,
Pcsk1, Pcsk2, Pdcd1, Pdcd6ip, Pde2a, Pde6c, Pde7b, Pdyn, Pdzk1ip1, Pebp1, Pelo, Pex14, Pex5l, Pgbd5, Phf12, Phf2, Phf21b, Phyhipl, Pi4k2b, Pias3, Pigs, Pik3ap1, Pik3c3, Pik3r2, Pik3r5,
Pim1, Pip5k1b, Pisd, Pitpnm2, Piwil1, Pkdcc, Pla2g6, Plat, Plcd4, Plce1, Plch2, Plcxd3, Plekhb2, Plekhf2, Plod3, Plrg1, Plxna4, Plxnb2, Pmaip1, Pnkd, Pnma2, Pnpla3, Pnpla5, Poc1b, Podxl,
Polr2b, Rbp7, Pomc, Pou2f2, Pou3f1, Pou3f2, Pou4f1, Pou4f2, Pou4f3, Ppargc1b, Ppfia2, Ppil1, Ppm1d, Ppm1e, Ppm1h, Ppm1l, Ppp1r13l, Ppp1r14c, Ppp1r3b, Ppp1r9a, Ppp2r2b, Ppp2r2c, Ppp2r3c, Ppp2r5c, Ppp3ca,
Ppp3r2, Ppp4r4, Ppp6c, Prdm11, Prdm12, Prdm13, Prdm14, Prdm16, Prdm2, Prdx3, Prelid2, Prima1, Prkab1, Prkar2a, Prkca, Prkcb, Prkce, Prkd1, Prkra, Prlr, Prm1, Prmt8, Prnd, Proc, Prodh2,
Prok2, Prom2, Prr5l, Prune2, Psapl1, Psd2, Psmb1, Psmb2, Psmd7, Psmf1, Ptch1, Pten, Ptf1a, Ptger3, Ptgis, Pthlh, Ptk2b, Ptpn1, Ptpn11, Ptpn20, Ptprd, Ptprn2, Ptpro, Ptprt, Ptpru,
Pura, Pus3, Pus7l, Pzp2, Qprt, Qrfpr, Qsox2, Qtrt1, Rab11a, Rab11fip3, Rab11fip4, Rab12, Rab3d, Rabac1, Rabep2, Rac2, Rad23b, Rad51c, Raf1, Ramp2, Rap1gap, Rap2a, Rapgef1, Rapgef2, Rasgef1a,
Rasgef1c, Rassf10, Rbbp8, Rbfa, Rbfox1, Rbfox3, Rbm26, Rbmxl2, RBMY1A1, Rbpms2, Rdh8, Reep2, Rell2, Reln, Resp18, Rest, Rfng, Rfx3, Rfx4, Rfx8, Rfxank, Rfxap, Rgr, Rhbdd1, Rhbdl3,
Rhcg, Rhpn2, Ric3, Rimbp2, Rims2, Rims3, Rims4, Riok2, Ripk3, Ripply3, Rnf114, Rnf125, Rnf167, Rnf32, Rnf41, Rnf7, Robo1, Ropn1, Ropn1l, Rora, Rph3a, Rpia, Rpl10l, Rpl11, Rpl17,
Rpl38, Rplp1, Rprml, Rps15a, Rps24, Rps29, Rps6ka1, Rps6ka2, Rps6kc1, Rragc, Rragd, Rrs1, Rsf1, Rsu1, Rtbdn, Rtel1, Rtn2, Rtn4r, Rtn4rl2, Rtp1, Rtp3, Rufy1, Rundc3a, Rwdd3, Rxfp3,
Rxra, Rybp, Ryr2, Ryr3, Cabp1, S1pr1, S1pr4, Sack1d, Sall3, Samd4b, Sap30, Sar1a, Satb1, Satb2, Sbf2, Sbk1, Sc5d, Scamp5, Scap, Scarb1, Scart1, Scel, Scg2, Scg3, Scml2,
Scn10a, Scn11a, Scn3b, Scn8a, Scnn1g, Scrt1, Scrt2, Sdsl, Sec14l1, Sec14l3, Sec14l5, Sec16b, Sec22a, Sec23ip, Sel1l, Sema3e, Sema4f, Sema6a, Sema6d, Senp2, Serp2, Serpina6, Spic, Serpine3, Serpini2,
Sesn2, Setd4, Sez6, Sez6l2, Sf3a3, Sfn, Sfxn3, Sfxn5, Sgcd, Sgk1, Sgsm1, Sgta, Sh2b2, Sh3bp5l, Sh3kbp1, Sh3rf3, Shank2, Shc3, Shcbp1, Shisa6, Shisa7, Shisa9, Shox2, Shprh, SIGLEC5,
Sik1, Sik2, Sipa1l1, Sipa1l3, Six6, Ska1, Skor1, Skor2, Slc12a5, Slc12a7, Slc14a1, Slc15a4, Slc16a5, Slc17a6, Slc18a3, Slc19a1, Slc1a1, Slc1a2, Slc1a7, Slc22a12, Slc22a16, Slc22a23, Slc23a3, Slc24a2, Slc25a21,
Slc25a26, Slc25a33, Slc25a35, Slc26a3, Slc26a7, Slc26a9, Slc28a3, Slc29a4, Slc2a9, Slc30a5, Slc31a2, Slc32a1, Slc33a2, Slc35h1, Slc37a3, Slc39a3, Slc5a11, Slc5a5, Slc6a11, Slc6a18, Slc6a5, Slc7a10, Slc7a14, Slc8a2, Slc8a3,
Slc9a7, Slc9a9, Slco2b1, Slit1, Slitrk1, Smad3, Smarcal1, Smarcd1, Smarcd3, Smpd3, Smpx, Smyd3, Snap25, Sncb, Snrk, Snrpd2, Sntg1, Snx29, Snx33, Sod2, Sod3, Sorbs1, Sorcs1, Sorcs3, Sox1,
Sox14, Sox21, Sox4, Sp110, Sp6, Spaca3, Spata18, Spata19, Spata2, Spata6, Spc24, Spdef, Spdya, Spire2, Spns3, Spon1, Spred3, Spsb1, Sptlc3, Srcin1, Srd5a1, Srf, Srgap3, Srm, Srpk1,
Srrm3, Srrm4, Sst, St18, St3gal4, St6galnac3, St6galnac5, St8sia3, St8sia5, Stac, Stambp, Stard13, Stc2, Stk17b, Stk32b, Stk32c, Stk38, Stmn2, Stmn3, Stx17, Stx1a, Stx2, Stxbp4, Stxbp6, Styxl1,
Sucla2, Suclg1, Sucnr1, Suds3, Sugp2, Sulf2, Sult4a1, Supt16, Supv3l1, Sv2b, Sycp2, Syn2, Syp, Sypl2, Syt1, Syt14, Syt17, Syt2, Syt3, Syt4, Syt6, Syt7, Syt9, Tac4, Tacr1,
Tada1, Taf1b, Taok2, Taok3, Tas1r3, Tbc1d15, Tbc1d2, Tbc1d21, Tbc1d22a, Tbc1d30, Tbc1d5, Tbcd, Tbkbp1, Tbl1xr1, Tbx15, Tbx19, Tbx20, Tbx21, Tbxas1, Tcea3, Tcerg1l, Tcf19, Tcf23, Tcf4, Tdrd6,
Tecpr2, Terf2ip, Tex101, Tex264, Tgm4, Thoc5, Thy1, Tial1, Tjp1, Tle3, Tll1, Tll2, Tlr4, Tlr9, Tm4sf1, Tm9sf3, Tmc1, Tmcc1, Tmed9, Tmeff1, Tmem106a, Tmem115, Tmem121, Tmem126b, Tmem128,
Tmem131, Tmem132b, Tmem132c, Tmem132d, Tmem132e, Tmem145, Tmem150c, Tmem151b, Tmem154, Tmem163, Tmem174, Tmem179, Tmem18, Tmem198, Tmem200c, Tmem220, Tmem229a, Tmem229b, Tmem232, Tmem233, Tmem41a, Tmem43, Tmem63c, Tmem65, Tmem86b,
Tmod4, Tmpo, Tmprss13, Tnc, Tnfaip8l3, Tnfrsf11a, Tnni3k, Tnr, Tns3, Tom1l1, Top1, Tor1b, Tor2a, Tox3, Tpcn1, Tph1, Tpk1, Tppp, Tpra1, Traf1, Traf3ip2, Trank1, Trappc9, Trerf1, Trim17,
Trim26, Trim31, Trim32, Trim33, Trim44, Trim56, Trim67, Trim9, Trio, Trip12, Trmt61a, Trpc3, Trpc4ap, Trpc7, Trpm3, Trpv1, Tsen15, Tsen54, Tsn, Tspan33, Tspan9, Ttc22, Ttc39b, Ttc7b, Ttc9b,
Tti1, Ttl, Tuba1c, Tubb3, Tubgcp4, Tulp4, Tusc2, Tusc3, Twist2, Tyr, U2af1, Ube2e1, Ube2q1, Ube2ql1, Ubl4b, Ubr2, Ubr5, Ubtd2, Ubxn10, Uck2, Ucn, Umodl1, Unc45b, Unc5a, Unc5cl,
Unc5d, Unc79, Unc80, Use1, Ush1c, Usp1, Usp30, Usp31, Usp42, Usp47, Usp7, Utrn, Vamp3, Vat1l, Vav2, Vgf, Vip, Vipr2, Vma22, Vps13a, Vps13c, Vps33a, Vps37b, Vrk1, Vrk3,
Vstm2b, Vstm2l, Vtn, Vwa5b1, Vwc2l, Wars2, Wasf1, Wasf2, Wasf3, Wbp2nl, Wdr1, Wdr11, Wdr17, Wdr59, Wdr62, Wdr7, Wnk1, Wnt2b, Wnt3a, Wnt7b, Wrn, Wscd1, Wwtr1, Xab2, Xirp2,
Xkr4, Xkr7, Xpo7, Rad51, Xylt1, Yaf2, Yif1a, Yipf5, Ypel5, Ywhah, Yy1, Zbtb49, Zc3h10, Zc3h12a, Zc3h13, Zc3h3, Zcchc14, Zcchc7, Zdhhc22, Zfand2a, Zfat, Zfp2, Zfp64, Zfp90, Zfpm1,
Zfyve1, Zfyve19, Zic4, Zkscan2, Zmat3, Zmiz1, Zmym4, Zmynd11, Zmynd8, Znhit3, Zranb2, Zswim5, Zswim6, Zxdc
